surface intraepithelial CD8+ alph beta positive alpha/beta lymphocyte, large intestine
Homo sapiens, Human Reference Atlas ASCT+B tables

Located in: lymphocyte
Organ: large intestine
References: PMID:7495755; https://doi.org/10.1093/intimm/7.9.1473

Gene markers (6):
- CD2 (CD2 molecule)
- CD3
- CD3-TCR
- CD5 (CD5 molecule)
- CD7 (CD7 molecule)
- CD8A (CD8 subunit alpha)

Protein markers (6):
- CD2 (CD2 molecule)
- CD8A (CD8 subunit alpha)
- CD7 (CD7 molecule)
- TCR alpha/beta
- CD5 (CD5 molecule)
- CD3
